Organism: Homo sapiens
Source: MSigDB 2026.2.Hs, GO biological process

Members (105):
- ADGRB1 (adhesion G protein-coupled receptor B1)
- ADM (adrenomedullin)
- APP (amyloid beta precursor protein)
- AQP1 (aquaporin 1 (Colton blood group))
- AZU1 (azurocidin 1)
- B2M (beta-2-microglobulin)
- BPI (bactericidal permeability increasing protein)
- CALCA (calcitonin related polypeptide alpha)
- CAMP (cathelicidin antimicrobial peptide)
- CHGA (chromogranin A)
- CST11 (cystatin 11)
- CTSG (cathepsin G)
- DAO (D-amino acid oxidase)
- DCD (dermcidin)
- DEFA1 (defensin alpha 1)
- DEFA1B (defensin alpha 1B)
- DEFA3 (defensin alpha 3)
- DEFA4 (defensin alpha 4)
- DEFA5 (defensin alpha 5)
- DEFA6 (defensin alpha 6)
- DEFB1 (defensin beta 1)
- DEFB103A (defensin beta 103A)
- DEFB103B (defensin beta 103B)
- DEFB104A (defensin beta 104A)
- DEFB104B (defensin beta 104B)
- DEFB106A (defensin beta 106A)
- DEFB106B (defensin beta 106B)
- DEFB114 (defensin beta 114)
- DEFB115 (defensin beta 115)
- DEFB116 (defensin beta 116)
- DEFB118 (defensin beta 118)
- DEFB119 (defensin beta 119)
- DEFB121 (defensin beta 121)
- DEFB123 (defensin beta 123)
- DEFB125 (defensin beta 125)
- DEFB126 (defensin beta 126)
- DEFB127 (defensin beta 127)
- DEFB128 (defensin beta 128)
- DEFB129 (defensin beta 129)
- DEFB132 (defensin beta 132)
- DEFB134 (defensin beta 134)
- DEFB135 (defensin beta 135)
- DEFB136 (defensin beta 136)
- DEFB4A (defensin beta 4A)
- DMBT1 (deleted in malignant brain tumors 1)
- DROSHA (drosha ribonuclease III)
- ELANE (elastase, neutrophil expressed)
- F2 (coagulation factor II, thrombin)
- FCN2 (ficolin 2)
- GALP (galanin like peptide)
- GSDMB (gasdermin B)
- GSDMD (gasdermin D)
- H2BC11 (H2B clustered histone 11)
- H2BC12 (H2B clustered histone 12)
- HAMP (hepcidin antimicrobial peptide)
- HMGB2 (high mobility group box 2)
- IGHM (immunoglobulin heavy constant mu)
- IL12B (interleukin 12B)
- IL17A (interleukin 17A)
- IL17F (interleukin 17F)
- IL23A (interleukin 23 subunit alpha)
- IL23R (interleukin 23 receptor)
- IL6 (interleukin 6)
- IL6R (interleukin 6 receptor)
- IRGM (immunity related GTPase M)
- LALBA (lactalbumin alpha)
- LBP (lipopolysaccharide binding protein)
- LCE3A (late cornified envelope 3A)
- LCE3B (late cornified envelope 3B)
- LCE3C (late cornified envelope 3C)
- LTF (lactotransferrin)
- LYPD8 (LY6/PLAUR domain containing 8)
- LYZ (lysozyme)
- MPEG1 (macrophage expressed 1)
- MR1 (major histocompatibility complex, class I-related)
- NFKBIZ (NFKB inhibitor zeta)
- NOD1 (nucleotide binding oligomerization domain containing 1)
- NOS2 (nitric oxide synthase 2)
- NPY (neuropeptide Y)
- OPTN (optineurin)
- PRB3 (proline rich protein BstNI subfamily 3)
- PRKD1 (protein kinase D1)
- PYCARD (PYD and CARD domain containing)
- RARRES2 (retinoic acid receptor responder 2)
- RNASE3 (ribonuclease A family member 3)
- RNASE6 (ribonuclease A family member 6)
- RNASE7 (ribonuclease A family member 7)
- RNASE8 (ribonuclease A family member 8)
- ROMO1 (reactive oxygen species modulator 1)
- RPL30 (ribosomal protein L30)
- RPS19 (ribosomal protein S19)
- SELP (selectin P)
- SERPINE1 (serpin family E member 1)
- SLC11A1 (solute carrier family 11 member 1)
- SSC5D (scavenger receptor cysteine rich family member with 5 domains)
- TAC1 (tachykinin precursor 1)
- TFEB (transcription factor EB)
- TLR4 (toll like receptor 4)
- TLR9 (toll like receptor 9)
- TNFRSF14 (TNF receptor superfamily member 14)
- TREM1 (triggering receptor expressed on myeloid cells 1)
- TREM2 (triggering receptor expressed on myeloid cells 2)
- TSLP (thymic stromal lymphopoietin)
- UMOD (uromodulin)
- VIP (vasoactive intestinal peptide)

Set: GOBP_DEFENSE_RESPONSE_TO_GRAM_NEGATIVE_BACTERIUM
defense response to Gram-negative bacterium
Exact source: GO:0050829
